Organism: Homo sapiens
Source: miEAA, miRPathDB GO Biological process mature

microRNAs (5):
- hsa-miR-495-3p
- hsa-miR-193b-3p
- hsa-miR-4750-3p
- hsa-miR-4256
- hsa-miR-92b-3p

microRNA set: chromosome condensation
